RPS20 (Saccharomyces cerevisiae): relations recorded in curated interaction databases

RPS20 interacts with AAR2 (IntAct) [PMID 16429126]; AMN1 (IntAct) [PMID 16429126]; BMS1 (IntAct) [PMID 16429126]; CDC123 (IntAct) [PMID 16429126]; CDC25 (IntAct) [PMID 16429126]; COQ9 (BioGRID) [PMID 28539364]; DSN1 (BioGRID) [PMID 21107429]; EMG1 (IntAct) [PMID 16429126]; ESF1 (IntAct) [PMID 16429126]; GBP2 (IntAct) [PMID 16429126]; IMD3 (IntAct) [PMID 16429126]; IMD4 (IntAct) [PMID 16429126]; IMP3 (IntAct) [PMID 16429126]; IMP4 (IntAct) [PMID 16429126]; KRI1 (IntAct/BioGRID) [PMID 16429126]; KRR1 (IntAct) [PMID 16429126]; LTV1 (BioGRID) [PMID 26831757]; MRPS28 (IntAct) [PMID 16429126]; NAB2 (BioGRID) [PMID 19840948]; NOB1 (IntAct) [PMID 16429126]; NOC4 (IntAct/BioGRID) [PMID 16429126, 29361028]; NOP14 (IntAct) [PMID 16429126]; NRD1 (IntAct) [PMID 16429126]; NRP1 (IntAct) [PMID 16429126]; ORC1 (BioGRID) [PMID 20595233].
RPS20 interacts with PAB1 (IntAct) [PMID 16429126]; PRP19 (BioGRID) [PMID 11804584]; PUS7 (IntAct) [PMID 16429126]; RAI1 (IntAct) [PMID 16429126]; RCL1 (IntAct) [PMID 16429126]; RPF2 (IntAct/BioGRID) [PMID 21926967, 23788678]; RPL10 (IntAct) [PMID 16429126]; RPL18A (IntAct) [PMID 16429126]; RPL27A (IntAct) [PMID 16429126]; RPL28 (IntAct) [PMID 16429126]; RPL3 (IntAct) [PMID 16429126]; RPL30 (IntAct) [PMID 16429126]; RPL36A (IntAct) [PMID 16429126]; RPL38 (IntAct) [PMID 16429126]; RPL7A (IntAct) [PMID 16429126]; RPN1 (BioGRID) [PMID 18757749]; RPS13 (IntAct) [PMID 16429126]; RPS17A (IntAct) [PMID 16429126]; RPS17B (IntAct) [PMID 16429126]; RPS3 (IntAct) [PMID 16429126]; RPS5 (IntAct) [PMID 16429126]; RRP12 (IntAct) [PMID 16429126]; RRP8 (IntAct) [PMID 16429126]; RRP9 (IntAct) [PMID 16429126]; SEN1 (IntAct) [PMID 16429126].
RPS20 interacts with SLF1 (BioGRID) [PMID 22271760]; TIF1 (IntAct) [PMID 16429126]; TOM1 (BioGRID) [PMID 27552055]; TSR1 (IntAct) [PMID 16429126]; URB1 (BioGRID) [PMID 15226434]; UTP20 (IntAct) [PMID 16429126]; UTP6 (IntAct) [PMID 16429126]; VPS29 (IntAct) [PMID 16429126]; VPS35 (IntAct) [PMID 16429126]; XRN1 (IntAct) [PMID 16429126].
RPS20 is in a complex with RPS12 (IntAct) [PMID 14681455, 26565899, 26686636, 29155690]; RPS13 (IntAct) [PMID 14681455, 26565899, 26686636, 29155690]; RPS15 (IntAct) [PMID 14681455, 26565899, 26686636, 29155690]; RPS2 (IntAct) [PMID 14681455, 26565899, 26686636, 29155690]; RPS3 (IntAct) [PMID 14681455, 26565899, 26686636, 29155690]; RPS5 (IntAct) [PMID 14681455, 26565899, 26686636, 29155690].